Organism: Xenopus tropicalis
Source: Alliance of Genome Resources disease annotations
Evidence codes: IEA electronic annotation

Associated genes (2):
- brinp3 (bone morphogenetic protein/retinoic acid inducible neural-specific 3): implicated via orthology, IEA based on BRINP3 (Hsa)
- ccr2 (chemokine (C-C motif) receptor 2): marker via orthology, IEA based on CCR2 (Hsa)

Disease: peri-implantitis
A peri-implant disease characterized by inflammation in the peri-implant mucosa and progressive loss of supporting bone.
Identifier: DOID:0070770
Synonyms: periimplantitis
Parent terms: is a peri-implant disease
